deafness, dystonia, and cerebral hypomyelination
Drosophila melanogaster, Alliance of Genome Resources disease annotations

A syndrome characterized by motor and intellectual disabilities, dystonia, sensorineural deafness, white-matter changes and disorganization of the Golgi apparatus that has material basis in heterozygous mutation in the BCAP31 gene on chromosome Xq28.

Identifier: DOID:0112123
Synonyms: BCAP31-related condition; contiguous Abcd1/Dxs1375e deletion syndrome; DDCH; severe motor and intellectual disabilities-sensorineural deafness-dystonia syndrome; severe motor and intellectual disabilities-sensorineural hearing loss-dystonia syndrome
Parent terms: is a X-linked dominant disease; is a chromosomal disease; is a syndrome; is a Multiple Abnormalities
Evidence codes: IEA electronic annotation

Associated genes (1):
- CG13887 (uncharacterized protein): implicated via orthology, IEA based on BCAP31 (Hsa)
